# incompatible

Organism: Homo sapiens
Source: Harmonizome dataset GeneRIF Biological Term Annotations
Set type: biological term
Association: gene-biological term associations from literature-supported statements describing functions of genes
Measurement: association by literature curation

Genes (12):
ACE, AGO2, ATP1A1, CFL2, FCER2, FXYD3, HBE1, HTR1A, LIG4, MAPT, TCL1A, XRCC4
